Noc1p-Noc2p complex
Drosophila melanogaster, Gene Ontology annotations

A heterodimer associated with 90S and 66S preribosomes. Predominantly, but not exclusively, nucleolar; involved in ribosomal large subunit biogenesis.

Identifier: GO:0030690
Parent terms: is a Noc complex; part of 90S preribosome; part of preribosome, large subunit precursor
Aspect: cellular component
Evidence codes: IBA biological aspect of ancestor; ISS sequence or structural similarity

Genes annotated directly (2):
- Noc1 (Nucleolar complex protein 1): part of, ISS PMID:36314272
- Noc2 (Nucleolar complex protein 2): part of, IBA; ISS PMID:36314272
